Organism: Homo sapiens
Source: KEA3, Cheng.PPI library
Content: binding partners compiled by Cheng and colleagues

Interacting proteins (36):
LBR PEX19 COPS5 MAOB SNRNP70 SAFB FERMT1 LYAR DHX9 U2AF2 ELAVL1 SRSF4 U2AF1 TOP2A MBP SREK1 SRSF3 IKBKG SIRT7 PRM1 SCAF11 LUC7L3 SRSF6 YWHAG CUL3
HDGF SUMO2 SRRM1 SRSF2 SRSF5 SRPK2 YWHAB PCLAF SRSF1 SAFB2 CAND1

Kinase: SRPK1 (SRSF protein kinase 1)
